# polysaccharide biosynthetic process

Organism: Rattus norvegicus
Source: Gene Ontology annotations
Aspect: biological process
Evidence codes: IBA biological aspect of ancestor; IEA electronic annotation; ISO sequence orthology; ISS sequence or structural similarity

The chemical reactions and pathways resulting in the formation of a polysaccharide, a polymer of many (typically more than 10) monosaccharide residues linked glycosidically.

Genes annotated directly (7):
- Ndst1 (N-deacetylase and N-sulfotransferase 1): acts upstream of or within, ISO
- Has1 (hyaluronan synthase 1): involved in, ISO
- Ext2 (exostosin glycosyltransferase 2): involved in, IEA; ISO
- Fut9 (fucosyltransferase 9): involved in, ISS; ISO
- Has3 (hyaluronan synthase 3): involved in, IBA; ISO
- Ext1 (exostosin glycosyltransferase 1): involved in, IEA; ISO
- Has2 (hyaluronan synthase 2): involved in, ISS; IBA; IEA; ISO

Further genes annotated to more specific terms (16):
- Akt1 (AKT serine/threonine kinase 1)
- Ugp2 (UDP-glucose pyrophosphorylase 2)
- Gyg1 (glycogenin 1)
- Acadm (acyl-CoA dehydrogenase medium chain)
- Ppp1r3c (protein phosphatase 1, regulatory subunit 3C)
- Nhlrc1 (NHL repeat containing E3 ubiquitin protein ligase 1)
- Agl (amylo-alpha-1,6-glucosidase and 4-alpha-glucanotransferase)
- Gys2 (glycogen synthase 2)
- Pgm2 (phosphoglucomutase 2)
- Ptges3 (prostaglandin E synthase 3)
- Gys1 (glycogen synthase 1)
- Epm2a (EPM2A glucan phosphatase, laforin)
- Nr1d1 (nuclear receptor subfamily 1, group D, member 1)
- Per2 (period circadian regulator 2)
- Gck (glucokinase)
- Gbe1 (1,4-alpha-glucan branching enzyme 1)

Identifier: GO:0000271
Synonyms: glycan biosynthesis; glycan biosynthetic process; polysaccharide anabolism; polysaccharide biosynthesis; polysaccharide formation; polysaccharide synthesis
Parent terms: is a polysaccharide metabolic process; is a macromolecule biosynthetic process; is a carbohydrate biosynthetic process
Child terms with annotated genes: glucan biosynthetic process (16)
